Pathway: BIOCARTA_NFAT_PATHWAY
Species: Rattus norvegicus
Database: MSigDB C2, Enrichment Map gene sets
Note: members projected from human orthologs

Genes (42):
- Acta1 (actin, alpha 1, skeletal muscle)
- Agt (angiotensinogen)
- Akt1 (AKT serine/threonine kinase 1)
- Calr (calreticulin)
- Camk1 (calcium/calmodulin-dependent protein kinase I)
- Camk1g (calcium/calmodulin-dependent protein kinase IG)
- Camk4 (calcium/calmodulin-dependent protein kinase IV)
- Crebbp (CREB binding lysine acetyltransferase)
- Csnk1a1 (casein kinase 1, alpha 1)
- Ctf1 (cardiotrophin 1)
- Edn1 (endothelin 1)
- F2 (coagulation factor II, thrombin)
- Fgf2 (fibroblast growth factor 2)
- Gata4 (GATA binding protein 4)
- Gsk3b (glycogen synthase kinase 3 beta)
- Hand1 (heart and neural crest derivatives expressed 1)
- Hand2 (heart and neural crest derivatives expressed 2)
- Hbegf (heparin-binding EGF-like growth factor)
- Hras (HRas proto-oncogene, GTPase)
- Igf1 (insulin-like growth factor 1)
- Map2k1 (mitogen activated protein kinase kinase 1)
- Mapk1 (mitogen activated protein kinase 1)
- Mapk14 (mitogen activated protein kinase 14)
- Mapk3 (mitogen activated protein kinase 3)
- Mapk8 (mitogen-activated protein kinase 8)
- Mef2c (myocyte enhancer factor 2C)
- Myh2 (myosin heavy chain 2)
- Nfatc2 (nuclear factor of activated T-cells 2)
- Nfatc3 (nuclear factor of activated T-cells 3)
- Nfatc4 (nuclear factor of activated T-cells 4)
- Nkx2-5 (NK2 homeobox 5)
- Nppa (natriuretic peptide A)
- Pik3cg (phosphatidylinositol-4,5-bisphosphate 3-kinase, catalytic subunit gamma)
- Pik3r1 (phosphoinositide-3-kinase regulatory subunit 1)
- Ppp3ca (protein phosphatase 3 catalytic subunit alpha)
- Ppp3cb (protein phosphatase 3 catalytic subunit beta)
- Ppp3cc (protein phosphatase 3 catalytic subunit gamma)
- Prkacb (protein kinase cAMP-activated catalytic subunit beta)
- Prkar1b (protein kinase cAMP-dependent type I regulatory subunit beta)
- Prkar2a (protein kinase cAMP-dependent type II regulatory subunit alpha)
- Prkar2b (protein kinase cAMP-dependent type II regulatory subunit beta)
- Raf1 (Raf-1 proto-oncogene, serine/threonine kinase)
